Compound: PD138937
Species: Homo sapiens
Database: Probes & Drugs

Targets (4):
- MURD: covalent
- MURB: covalent
- CAVIN4 (caveolae associated protein 4): covalent
- MURE: covalent
